# Reston ebolavirus minor nucleoprotein (gene: VP30)

Organism: Homo sapiens
Source: Enrichr library Virus-Host PPI P-HIPSTer 2020
Set type: human proteins that interact, or are predicted to interact, with a virus or viral protein
Resource: http://phipster.org/

Genes (18):
ATM, BAG3, CSNK2A1, ESR1, GRB2, NPM1, PLS3, SRC, STAT1, STAT3, UBC, UBD, YWHAB, YWHAE, YWHAG, YWHAH, YWHAQ, YWHAZ
